Disease: progressive familial heart block type IB
Species: Homo sapiens
Database: GenCC gene-disease validity submissions
Identifier: MONDO:0011474

Genes (1):
- TRPM4 (transient receptor potential cation channel subfamily M member 4): moderate (autosomal dominant, Genomics England PanelApp); strong (autosomal dominant, Labcorp Genetics (formerly Invitae)) PMID:19726882 PMID:21887725; moderate (autosomal dominant, Laboratory for Molecular Medicine); moderate (autosomal dominant, PanelApp Australia) PMID:19726882 PMID:20562447
